# FOXD2 (forkhead box D2)

Organism: Homo sapiens
Source: DoRothEA, low-confidence levels D and E
Confidence scale: A (highest, curated) to E (lowest, predicted from motifs or co-expression)

Confidence E, positive mode of regulation (529):
CDYL, HRH1, ARHGAP6, PTPN18, CDH18, NR2F2, HS3ST3A1, ART1, ANO2, PLD2, SDCBP2, NUCB2, TTLL7, DAZAP1, NOC2L, IGSF6, ITGA7, SORBS3, TCF3, DGKB, NUP42, RFLNA, PRL, BNC2, MINK1,
CLIP2, ZNF676, DEFB1, DLGAP1, TMPRSS15, MICAL2, PLCB3, GIMAP2, IL5RA, FIGN, FAM107B, TNNT3, NR1H3, OR51M1, HBA2, ADI1, ZSWIM4, ZNF85, PLCD1, SP8, MDS2, TRIM16, CPNE2, TUBB4A, STAM,
ASGR1, ALLC, KANK1, ING4, LAPTM4A, FBXL16, NTHL1, MRPS25, SMG1, HBG2, WDR90, ATP2A3, PRKCQ, SPSB3, UNC5C, EIF3B, ARHGEF25, L3MBTL4, RASGRP2, GYG2, SPATA6L, GRIK3, RRAS, SYNGAP1, RGS6,
NPIPA7, CYP4F11, TP73, GLI1, TNRC18, OGG1, LPCAT4, TGIF1, NKD1, TNFRSF1A, CACNA1C, BEND7, PLCB1, PIGQ, CYP4F3, NXPH1, FZD2, KRTAP5-5, PRX, EHD2, RPS6KA3, MED15, TBX2, GALNT8, ALX4,
OR5P3, TMEM51, SLC26A6, TNK1, UHRF2, NXPH3, AP1S2, PRNP, RLN2, XRN2, ZBED5, NET1, CYP27A1, GPR108, RERGL, LDB2, NOTCH1, TNP2, EPN2, NPIPA1, PRAP1, TBC1D5, KLF1, EPS15L1, DHRS7C,
KIZ, CLSTN1, PROB1, FRMD4A, OR4Q3, ENPP6, NOP14, MGP, OVOL2, TUBB8, C1QTNF7, MPPE1, CTDSP1, PEAR1, ERRFI1, RIOK1, DBNDD2, EDN1, GNA12, ADRA1B, ITGB4, LPIN3, CASP1, TBX18, CAGE1,
HPCAL1, FGD5, DECR2, RLN1, OR11G2, PLCB4, AJUBA, TIGD7, B4GALNT3, PLEKHG5, NAPB, PYROXD2, ATF7IP2, EEF1E1, LYPLA2, COMP, CARHSP1, GLIS3, ELFN2, RNF31, SPECC1, ITFG2, GDF15, CFD, PIWIL2,
ATAD3A, PTCH1, INSL4, LOXL3, WDR35, ABHD3, CCDC144A, GNAL, PLXND1, PPEF1, EFHD2, NEBL, RNF212B, TPD52L3, EXOC3L4, FHL5, NACAD, GAS2, LGR6, NPHP4, NPIPB3, OR10G3, SMARCA2, LAMB2, NLGN4X,
DNMT1, DOK4, PRKAR1B, SH3KBP1, MTUS1, IL33, ICA1, ABAT, CRACR2B, ACE2, ZFX, TTC39B, RTBDN, SLC6A20, PHKA2, WDR37, GLYR1, OTULIN, ALDH4A1, HACL1, PRDM6, FCHO1, RBAK, MPDZ, NT5DC2,
TMEM200B, MAP7D2, FOXC2, GPCPD1, KDM4C, KDM5A, HTR1B, SDHA, TEKT3, NPR2, PIAS3, PRR23D1, TMCO4, ART5, SVIP, TEX56P, ACOX3, VILL, MC2R, POLN, MPRIP, PSD3, CMTM5, HBE1, TSHZ3,
GPC3, EPHX3, CRB3, RPS6, PIGA, PYCARD, NRL, NYAP1, FLRT2, NFIX, GLP2R, EIF2AK1, PDCD1LG2, APOO, TINAGL1, ZNF141, CACNB2, FAM221A, KANK2, DHRS3, NAALADL1, DEFB104A, MCM8, PLGRKT, RNF182,
ZBTB14, NSFL1C, SH3YL1, SORBS1, TRIB3, ELAC2, TNRC6A, TNFSF14, INF2, LASP1, RPS4Y1, TSPAN4, ALOX12, TSPAN14, WSCD1, FBXL18, HIC2, GDF7, PTPRS, INSR, MTRNR2L4, IGFBP6, PCNA, ADH1C, ZNF726,
BMAL1, ACSM2A, ABR, MARVELD1, SEC61A2, TEKT1, TRIM16L, ARSF, SLC47A1, BTBD10, PDGFRB, PKD1, CLEC2A, F13A1, TRIB2, ANKRD28, NTF3, YBX3, B4GALNT1, SSTR5, ITIH3, RPL11, CDH7, LRRC47, TBC1D2B,
SIX1, MICB, GAS7, RTL5, EPS8, ASGR2, CAMK1, ABCC9, CEP76, FKBP8, UBXN10, RIN2, GAS2L3, SLC16A11, MICAL1, FMO3, IFT88, SHROOM1, DENND5A, WWP2, USP47, PITPNA, EPB41L3, NUDT18, OR51F1,
SH2D4A, SOX12, TLE5, SSTR1, SIPA1, SATB2, MYO15A, RCC2, FAM20C, PDXDC1, SGCG, BTBD3, SUN1, WNT5B, CYP4F12, ALDH3A1, DNAJC16, MYO1D, NUP98, CPNE9, ABO, ALG1, TMEM9B, SYCP2L, RFTN1,
NAV2, ZNG1A, BCLAF3, HBA1, PRR5L, KCNK12, PLCL2, FBXO25, DEAF1, THAP7, MID1, SOX13, C1QL1, FDFT1, PRDM16, ZNF213, HAO1, TRIM34, AP3D1, RARRES2, AP5Z1, ZNF343, NR2C2, ARHGEF10L, SPAG6,
LIPI, E2F6, HSH2D, ARL8B, KCNQ1, LINGO1, GALNT15, IFFO1, SLC67A1, NDUFA9, CLN3, SIGIRR, CD320, TMEM240, TAS2R14, EIF4G3, TRDMT1, NDRG2, PSPC1, ALOX15, PPFIBP2, HKDC1, LSM4, BMP5, NPIPA5,
TSLIG3C, PAPLN, TANGO2, TAS2R20, ZMYM2, JUNB, WNT4, BRD4, ACSM5, FAM131C, FRMPD4, RALGAPA2, GPR35, TNPO2, PLA2G2A, KLRG1, ECI2, TRIO, C19orf53, NIPAL3, MYH2, LDHA, RAD51AP2, IFNE, DLEU7,
PRND, OR10A4, FOXD1, LRRC75A, ZDHHC13, DNAH2, MAST3, PTGDR, FOCAD, NPIPA3, SORBS2, CSK, OR52L1, MACROD2, KCNIP4, TUB, ERC1, TNFRSF25, CCDC102A, CMKLR1, CLTRN, HDAC9, ERCC4, GZMB, MRPL36,
HCN3, TFAP4, OR52J3, EBF1, MIPEP, TUBGCP5, TBC1D14, RPGRIP1, ARHGAP21, DNAH5, AKR1C1, TRIM65, GHRL, WDR43, NR1D2, RAF1, NDN, APOBEC3D, GALM, SERPINB6, SERPIND1, ITPR1, STK35, SLCO1A2, ADAP1,
ABHD4, DRP2, CYP2R1, KLF6, KIAA1614, OR52I1, GET4, NINJ2, UBR4, NCOR1, RGS3, ACOT7, SEC23B, SOD3, FAM50B, ERBB2, IRAG1, NPIPB5, SWAP70, THRB, OR51V1, RFX3, SOX5, VPS35L, TAF1B,
ADGRA3, MIIP, SLC35D4, WNT6
